Organism: Homo sapiens
Source: DisGeNET, curated associations
Class: Disease or Syndrome

Associated genes (8):
- VHL (von Hippel-Lindau tumor suppressor): score 0.70; GENOMICS_ENGLAND; 1 papers
- EPOR (erythropoietin receptor): score 0.50; CTD; 1 papers
- JAK2 (Janus kinase 2): score 0.50; CTD; 1 papers
- SLC30A10 (solute carrier family 30 member 10): score 0.42; CTD; 1 papers
- EGLN1 (egl-9 family hypoxia inducible factor 1): score 0.36; GENOMICS_ENGLAND; 1 papers
- GH1 (growth hormone 1): score 0.31; CTD; 1 papers
- HBA1 (hemoglobin subunit alpha 1): score 0.30; CTD; 1 papers
- HBB (hemoglobin subunit beta): score 0.30; CTD; 2 papers

Disease: Polycythemia
UMLS: C0032461
